Gene list: TG(18:0/22:5(4Z,7Z,10Z,13Z,16Z)/20:2n6)
Species: Homo sapiens
Database: Harmonizome dataset HMDB Metabolites of Enzymes
Link: http://www.hmdb.ca/metabolites/HMDB45276
Set type: metabolite
Association: protein-metabolite associations by manual literature curation
Measurement: association by literature curation

Genes (34):
- APOA1 (apolipoprotein A1)
- APOA4 (apolipoprotein A4)
- APOA5 (apolipoprotein A5)
- APOB (apolipoprotein B)
- APOC3 (apolipoprotein C3)
- APOE (apolipoprotein E)
- CD36 (CD36 molecule (CD36 blood group))
- CEL (carboxyl ester lipase)
- CES1 (carboxylesterase 1)
- CETP (cholesteryl ester transfer protein)
- CPT1A (carnitine palmitoyltransferase 1A)
- CPT1B (carnitine palmitoyltransferase 1B)
- CPT2 (carnitine palmitoyltransferase 2)
- DGAT1 (diacylglycerol O-acyltransferase 1)
- DGAT2 (diacylglycerol O-acyltransferase 2)
- LIPA (lipase A, lysosomal acid type)
- LIPC (lipase C, hepatic type)
- LIPE (lipase E, hormone sensitive type)
- LIPF (lipase F, gastric type)
- LIPG (lipase G, endothelial type)
- LPL (lipoprotein lipase)
- MGLL (monoglyceride lipase)
- MOGAT1 (monoacylglycerol O-acyltransferase 1)
- MOGAT2 (monoacylglycerol O-acyltransferase 2)
- MOGAT3 (monoacylglycerol O-acyltransferase 3)
- MTTP (microsomal triglyceride transfer protein)
- P4HB (prolyl 4-hydroxylase subunit beta)
- PLB1 (phospholipase B1)
- PNLIP (pancreatic lipase)
- PNLIPRP1 (pancreatic lipase related protein 1)
- PNLIPRP2 (pancreatic lipase related protein 2 (gene/pseudogene))
- PNPLA3 (patatin like domain 3, 1-acylglycerol-3-phosphate O-acyltransferase)
- PNPLA4 (patatin like domain 4, phospholipase and triacylglycerol lipase)
- SLC27A1 (solute carrier family 27 member 1)
